Gene list: Aldosterone Synthesis Chronic Regulation
Species: Homo sapiens
Database: Enrichr library Elsevier Pathway Collection
Set type: genes taking part in a curated pathway
Resource: http://www.transgene.ru/disease-pathways/

Genes (31):
ITPR1, CREB1, ATF1, BRAF, AGT, NR4A2, GNAQ, PTK2B, CACNA1C, MAPK1, FOS, MYC, CYP17A1, STAR, CYP11B1, MAPK3, MAP2K2, CYP11A1, SRC, MAP2K1, KCNK3, CACNA2D1, CACNB2, AGTR1, CYP11B2,
HSD3B2, KCNJ5, PRKD1, JUN, CYP21A2, GNA11
